X-linked non progressive cerebellar ataxia ORPHA:314978
Homo sapiens, Enrichr library Orphanet Augmented 2021

Set type: genes associated with a disease
Resource: http://www.orphadata.org/

Genes (101):
- TCEAL5 (transcription elongation factor A like 5)
- SYP (synaptophysin)
- VSTM2B (V-set and transmembrane domain containing 2B)
- GABRG2 (gamma-aminobutyric acid type A receptor subunit gamma2)
- ST8SIA3 (ST8 alpha-N-acetyl-neuraminide alpha-2,8-sialyltransferase 3)
- LRRTM1 (leucine rich repeat transmembrane neuronal 1)
- NSG2 (neuronal vesicle trafficking associated 2)
- SNAP91 (synaptosome associated protein 91)
- ADGRB3 (adhesion G protein-coupled receptor B3)
- OLFM3 (olfactomedin 3)
- NGB (neuroglobin)
- OPCML (opioid binding protein/cell adhesion molecule like)
- NRXN2 (neurexin 2)
- SLITRK1 (SLIT and NTRK like family member 1)
- STMN2 (stathmin 2)
- TMEM130 (transmembrane protein 130)
- CDK5R2 (cyclin dependent kinase 5 regulatory subunit 2)
- ZDHHC22 (zDHHC palmitoyltransferase 22)
- CELF4 (CUGBP Elav-like family member 4)
- ACTL6B (actin like 6B)
- NXPH1 (neurexophilin 1)
- ASIC2 (acid sensing ion channel subunit 2)
- HRH3 (histamine receptor H3)
- GDAP1L1 (ganglioside induced differentiation associated protein 1 like 1)
- ADCYAP1R1 (ADCYAP receptor type I)
- TCEAL6 (transcription elongation factor A like 6)
- KCNJ9 (potassium inwardly rectifying channel subfamily J member 9)
- FAIM2 (Fas apoptotic inhibitory molecule 2)
- RBFOX1 (RNA binding fox-1 homolog 1)
- SNCB (synuclein beta)
- HPCA (hippocalcin)
- GAD2 (glutamate decarboxylase 2)
- SHISA7 (shisa family member 7)
- CDH22 (cadherin 22)
- SYNPR (synaptoporin)
- CLVS2 (clavesin 2)
- FAM163B (family with sequence similarity 163 member B)
- CPLX2 (complexin 2)
- GRIA2 (glutamate ionotropic receptor AMPA type subunit 2)
- BSN (bassoon presynaptic cytomatrix protein)
- SCN3B (sodium voltage-gated channel beta subunit 3)
- ATP2B3 (ATPase plasma membrane Ca2+ transporting 3)
- UNC79 (unc-79 subunit of NALCN channel complex)
- NEFM (neurofilament medium chain)
- NCAN (neurocan)
- SYN2 (synapsin II)
- GABRA1 (gamma-aminobutyric acid type A receptor subunit alpha1)
- PSD2 (pleckstrin and Sec7 domain containing 2)
- HTR5A (5-hydroxytryptamine receptor 5A)
- SLC12A5 (solute carrier family 12 member 5)
- KIF1A (kinesin family member 1A)
- ATP2B2 (ATPase plasma membrane Ca2+ transporting 2)
- LY6H (lymphocyte antigen 6 family member H)
- CAMKV (CaM kinase like vesicle associated)
- STMN4 (stathmin 4)
- SEPTIN3 (septin 3)
- SRRM4 (serine/arginine repetitive matrix 4)
- KIF5A (kinesin family member 5A)
- CNTN2 (contactin 2)
- PAK5 (p21 (RAC1) activated kinase 5)
- CACNA1B (calcium voltage-gated channel subunit alpha1 B)
- MMD2 (monocyte to macrophage differentiation associated 2)
- ZNF536 (zinc finger protein 536)
- GAP43 (growth associated protein 43)
- NRXN1 (neurexin 1)
- GRM5 (glutamate metabotropic receptor 5)
- AMER2 (APC membrane recruitment protein 2)
- NEUROD6 (neuronal differentiation 6)
- SLC32A1 (solute carrier family 32 member 1)
- KCNC1 (potassium voltage-gated channel subfamily C member 1)
- ELAVL3 (ELAV like RNA binding protein 3)
- MPPED1 (metallophosphoesterase domain containing 1)
- RIT2 (Ras like without CAAX 2)
- ADGRA1 (adhesion G protein-coupled receptor A1)
- SLC8A2 (solute carrier family 8 member A2)
- CHD5 (chromodomain helicase DNA binding protein 5)
- TTBK1 (tau tubulin kinase 1)
- CHRNA4 (cholinergic receptor nicotinic alpha 4 subunit)
- CA10 (carbonic anhydrase 10 (inactive))
- CACNG3 (calcium voltage-gated channel auxiliary subunit gamma 3)
- ELAVL4 (ELAV like RNA binding protein 4)
- CELF3 (CUGBP Elav-like family member 3)
- SEZ6L (seizure related 6 homolog like)
- SULT4A1 (sulfotransferase family 4A member 1)
- SYN1 (synapsin I)
- RGS8 (regulator of G protein signaling 8)
- SNAP25 (synaptosome associated protein 25)
- CRHR1 (corticotropin releasing hormone receptor 1)
- C11orf87 (chromosome 11 open reading frame 87)
- PTPN5 (protein tyrosine phosphatase non-receptor type 5)
- KCNQ2 (potassium voltage-gated channel subfamily Q member 2)
- SCRT1 (scratch family transcriptional repressor 1)
- ASTN1 (astrotactin 1)
- TMEM151B (transmembrane protein 151B)
- NOL4 (nucleolar protein 4)
- CALY (calcyon neuron specific vesicular protein)
- TMEM179 (transmembrane protein 179)
- CTNNA2 (catenin alpha 2)
- CELF5 (CUGBP Elav-like family member 5)
- SYT4 (synaptotagmin 4)
- GABRG1 (gamma-aminobutyric acid type A receptor subunit gamma1)
